Organism: Homo sapiens
Source: Alliance of Genome Resources disease annotations
Evidence codes: IEA electronic annotation

Associated genes (1):
- GNPNAT1 (glucosamine-phosphate N-acetyltransferase 1): implicated via orthology, IEA based on GNA1 (Sce)

Further genes annotated to more specific terms (1):
MBTPS2

Disease: keratosis follicularis spinulosa decalvans
A keratosis pilaris atrophicans that is characterized by scarring alopecia of the scalp, eyebrows, and axillae, sometimes associated with photophobia and keratoderma.
Identifier: DOID:0080753
Parent terms: is a keratosis pilaris atrophicans; is a keratosis follicularis
Child terms with annotated genes: X-linked keratosis follicularis spinulosa decalvans (1)
